endodermal cell differentiation
Gallus gallus, Gene Ontology annotations

The process in which a relatively unspecialized cell acquires the specialized features of an endoderm cell, a cell of the inner of the three germ layers of the embryo.

Identifier: GO:0035987
Synonyms: endoderm cell differentiation
Parent terms: is a cell differentiation; part of endoderm formation
Child terms with annotated genes: endodermal cell fate commitment (5)
Aspect: biological process
Evidence codes: IBA biological aspect of ancestor; IEA electronic annotation

Genes annotated directly (1):
- COL12A1 (collagen type XII alpha 1 chain): involved in, IBA; IEA

Genes annotated directly: involved in, IEA (18):
- A0A8V0ZI40
- BRD3 (bromodomain containing 3)
- COL6A1 (collagen type VI alpha 1 chain)
- COL8A1 (collagen type VIII alpha 1 chain)
- FN1 (fibronectin 1)
- INHBA (inhibin beta A subunit)
- ITGA4 (integrin subunit alpha 4)
- ITGA7 (integrin subunit alpha 7)
- ITGAV (integrin subunit alpha V)
- ITGB2 (integrin subunit beta 2)
- ITGB5 (integrin subunit beta 5)
- LAMA3 (laminin subunit alpha 3)
- LAMB1 (laminin subunit beta 1)
- MIXL1 (Mix paired-like homeobox)
- MMP15 (matrix metallopeptidase 15)
- MMP2 (matrix metallopeptidase 2)
- MMP9 (matrix metallopeptidase 9)
- SETD2 (SET domain containing 2)

Further genes annotated to more specific terms (5):
CDC73, CTR9, EOMES, PAF1, RTF1
